# ribonuclease P complex (GO:0030677)

Organism: Homo sapiens
Source: miEAA, GO Annotations indirect mature

microRNAs (19):
- hsa-miR-4499
- hsa-miR-211-5p
- hsa-miR-4301
- hsa-miR-4480
- hsa-miR-128-3p
- hsa-miR-6801-5p
- hsa-miR-519e-5p
- hsa-miR-1264
- hsa-miR-3156-3p
- hsa-miR-4494
- hsa-miR-92a-3p
- hsa-miR-5088-3p
- hsa-miR-532-3p
- hsa-miR-515-5p
- hsa-miR-26b-5p
- hsa-miR-499b-5p
- hsa-miR-204-5p
- hsa-miR-3691-3p
- hsa-miR-1178-5p
